DNA damage response (GO:0006974) (part 1 of 2)
Homo sapiens, miEAA, GO Annotations indirect mature

microRNAs (2079):
hsa-miR-187-3p, hsa-miR-628-5p, hsa-miR-1237-3p, hsa-miR-5580-3p, hsa-miR-6505-5p, hsa-miR-374a-5p, hsa-miR-24-3p, hsa-miR-548at-5p, hsa-miR-9500, hsa-miR-20b-5p, hsa-miR-6891-5p, hsa-miR-4438, hsa-miR-4784, hsa-miR-550a-5p, hsa-miR-4793-5p, hsa-miR-302a-5p, hsa-miR-6849-5p, hsa-miR-4257, hsa-miR-6720-5p, hsa-miR-548as-5p, hsa-miR-6847-5p, hsa-miR-6773-3p, hsa-miR-130b-3p, hsa-miR-6813-3p, hsa-miR-34a-5p,
hsa-miR-7977, hsa-miR-6738-5p, hsa-miR-216a-5p, hsa-miR-936, hsa-miR-5706, hsa-miR-324-5p, hsa-miR-526a-5p, hsa-miR-320c, hsa-miR-518f-5p, hsa-miR-548l, hsa-miR-377-3p, hsa-miR-150-3p, hsa-miR-6795-3p, hsa-miR-3960, hsa-miR-548d-3p, hsa-miR-4539, hsa-miR-4458, hsa-miR-891b, hsa-miR-5582-3p, hsa-miR-143-3p, hsa-miR-4738-3p, hsa-miR-6873-5p, hsa-miR-615-3p, hsa-miR-4775, hsa-miR-4452,
hsa-miR-4501, hsa-miR-3942-5p, hsa-miR-3190-5p, hsa-miR-4310, hsa-miR-1207-3p, hsa-miR-6785-3p, hsa-miR-4464, hsa-miR-6785-5p, hsa-miR-6847-3p, hsa-miR-374c-5p, hsa-miR-512-5p, hsa-miR-328-3p, hsa-miR-5702, hsa-miR-4294, hsa-miR-5698, hsa-miR-3120-5p, hsa-miR-5088-3p, hsa-miR-33b-3p, hsa-miR-4683, hsa-miR-297, hsa-miR-6514-5p, hsa-miR-2276-5p, hsa-miR-548ac, hsa-miR-345-3p, hsa-miR-4277,
hsa-miR-3919, hsa-miR-6832-3p, hsa-miR-4662b, hsa-miR-6743-3p, hsa-miR-1909-3p, hsa-miR-4659a-3p, hsa-miR-181a-2-3p, hsa-miR-4769-5p, hsa-miR-4716-3p, hsa-miR-4639-3p, hsa-miR-370-3p, hsa-miR-548ay-5p, hsa-miR-6765-3p, hsa-miR-4740-5p, hsa-miR-4666b, hsa-miR-6831-5p, hsa-miR-5582-5p, hsa-miR-5589-5p, hsa-miR-3615, hsa-miR-4709-3p, hsa-miR-7855-5p, hsa-miR-1290, hsa-miR-4658, hsa-miR-6851-5p, hsa-miR-203a-3p,
hsa-miR-4692, hsa-miR-302c-3p, hsa-miR-3616-3p, hsa-miR-148b-5p, hsa-miR-449b-3p, hsa-miR-635, hsa-miR-924, hsa-miR-519b-3p, hsa-miR-10b-5p, hsa-miR-4483, hsa-miR-4467, hsa-miR-197-3p, hsa-miR-1261, hsa-miR-548ab, hsa-miR-129-5p, hsa-miR-518a-5p, hsa-miR-186-5p, hsa-miR-190a-3p, hsa-miR-3622a-3p, hsa-miR-4433b-3p, hsa-miR-4665-5p, hsa-miR-5011-5p, hsa-miR-3065-5p, hsa-miR-424-5p, hsa-miR-8085,
hsa-miR-3136-5p, hsa-miR-605-3p, hsa-miR-4313, hsa-miR-3132, hsa-miR-1299, hsa-miR-1271-5p, hsa-miR-4300, hsa-miR-4518, hsa-miR-200a-3p, hsa-miR-6789-3p, hsa-miR-6807-3p, hsa-miR-4287, hsa-miR-433-5p, hsa-miR-3168, hsa-miR-34c-3p, hsa-miR-6860, hsa-miR-6808-3p, hsa-miR-302a-3p, hsa-miR-548o-5p, hsa-miR-6750-3p, hsa-miR-8068, hsa-miR-4789-5p, hsa-miR-371a-3p, hsa-miR-6751-5p, hsa-miR-204-5p,
hsa-miR-4510, hsa-miR-769-3p, hsa-miR-4742-5p, hsa-miR-425-5p, hsa-miR-125b-2-3p, hsa-miR-6777-5p, hsa-miR-6781-3p, hsa-miR-6866-5p, hsa-miR-5588-3p, hsa-miR-204-3p, hsa-miR-636, hsa-miR-4654, hsa-miR-4707-3p, hsa-let-7g-3p, hsa-miR-507, hsa-miR-4647, hsa-miR-377-5p, hsa-miR-649, hsa-miR-6834-3p, hsa-miR-196a-5p, hsa-miR-6742-3p, hsa-miR-4798-3p, hsa-miR-4325, hsa-miR-1185-2-3p, hsa-miR-5091,
hsa-miR-129-2-3p, hsa-miR-4749-5p, hsa-miR-579-3p, hsa-miR-30b-5p, hsa-miR-3157-5p, hsa-miR-363-5p, hsa-miR-6878-3p, hsa-miR-4315, hsa-miR-4652-3p, hsa-miR-200b-3p, hsa-miR-15a-3p, hsa-miR-135b-5p, hsa-miR-5003-5p, hsa-miR-1296-5p, hsa-miR-92b-3p, hsa-miR-4786-3p, hsa-miR-6752-5p, hsa-miR-4524a-5p, hsa-miR-3118, hsa-miR-4259, hsa-miR-3975, hsa-miR-1914-3p, hsa-miR-3672, hsa-miR-7853-5p, hsa-miR-548a-5p,
hsa-miR-4291, hsa-miR-4703-5p, hsa-miR-4279, hsa-miR-150-5p, hsa-miR-6890-3p, hsa-miR-7159-3p, hsa-miR-6753-5p, hsa-miR-4732-3p, hsa-miR-4534, hsa-miR-1910-3p, hsa-miR-3160-3p, hsa-miR-18b-5p, hsa-miR-6715a-3p, hsa-miR-664b-3p, hsa-miR-4737, hsa-miR-520d-5p, hsa-miR-6837-5p, hsa-miR-938, hsa-miR-371b-3p, hsa-miR-365b-3p, hsa-miR-766-3p, hsa-miR-151a-3p, hsa-miR-1181, hsa-miR-7151-5p, hsa-miR-6501-5p,
hsa-miR-619-5p, hsa-miR-767-5p, hsa-miR-1227-3p, hsa-miR-3916, hsa-miR-513c-3p, hsa-miR-8052, hsa-miR-19a-3p, hsa-miR-1256, hsa-miR-181d-5p, hsa-miR-654-3p, hsa-miR-6789-5p, hsa-miR-381-5p, hsa-miR-4794, hsa-miR-500b-3p, hsa-miR-4269, hsa-miR-6507-5p, hsa-miR-3135a, hsa-miR-6515-5p, hsa-miR-6824-3p, hsa-miR-3614-5p, hsa-miR-548aj-3p, hsa-miR-6855-3p, hsa-miR-6804-3p, hsa-miR-504-3p, hsa-miR-5189-5p,
hsa-miR-3147, hsa-miR-6885-3p, hsa-miR-1226-5p, hsa-miR-3074-5p, hsa-miR-876-5p, hsa-miR-548t-5p, hsa-miR-3934-3p, hsa-miR-548bb-3p, hsa-miR-4681, hsa-miR-184, hsa-miR-222-3p, hsa-miR-6816-5p, hsa-miR-6500-3p, hsa-miR-6788-5p, hsa-miR-5089-3p, hsa-miR-1258, hsa-miR-4745-3p, hsa-miR-3150b-3p, hsa-miR-122-3p, hsa-miR-6761-5p, hsa-miR-4803, hsa-miR-4499, hsa-miR-28-5p, hsa-miR-1251-5p, hsa-miR-3158-5p,
hsa-miR-6771-3p, hsa-miR-4505, hsa-miR-561-3p, hsa-miR-570-5p, hsa-miR-6818-3p, hsa-miR-4725-5p, hsa-miR-4710, hsa-miR-7156-3p, hsa-miR-6794-3p, hsa-miR-3662, hsa-miR-4711-3p, hsa-miR-548y, hsa-miR-6780a-5p, hsa-miR-6845-3p, hsa-miR-323b-3p, hsa-miR-93-3p, hsa-miR-4295, hsa-miR-665, hsa-miR-6511b-3p, hsa-miR-7109-5p, hsa-miR-4711-5p, hsa-miR-4469, hsa-miR-4523, hsa-miR-23a-5p, hsa-miR-6884-3p,
hsa-miR-549a-3p, hsa-miR-515-3p, hsa-miR-487b-3p, hsa-miR-8067, hsa-miR-561-5p, hsa-miR-4453, hsa-miR-365b-5p, hsa-miR-1247-5p, hsa-miR-548m, hsa-miR-597-5p, hsa-miR-4797-3p, hsa-miR-664a-5p, hsa-miR-4648, hsa-miR-7154-3p, hsa-miR-492, hsa-miR-5087, hsa-miR-6805-5p, hsa-miR-6824-5p, hsa-miR-92a-3p, hsa-miR-4280, hsa-miR-3941, hsa-miR-6867-5p, hsa-miR-193a-3p, hsa-miR-6866-3p, hsa-miR-6134,
hsa-miR-6865-3p, hsa-miR-4252, hsa-miR-6804-5p, hsa-miR-6073, hsa-miR-487a-3p, hsa-miR-633, hsa-miR-3184-5p, hsa-miR-942-5p, hsa-miR-503-5p, hsa-miR-122-5p, hsa-miR-4777-3p, hsa-miR-6126, hsa-miR-5587-3p, hsa-miR-4421, hsa-miR-7849-3p, hsa-miR-6882-3p, hsa-miR-450b-5p, hsa-miR-146a-5p, hsa-miR-3140-3p, hsa-miR-8087, hsa-miR-6741-3p, hsa-miR-4447, hsa-miR-4322, hsa-miR-6505-3p, hsa-miR-4508,
hsa-miR-765, hsa-miR-526b-3p, hsa-miR-563, hsa-miR-4739, hsa-miR-5571-3p, hsa-miR-4761-5p, hsa-miR-376a-2-5p, hsa-miR-4729, hsa-miR-4635, hsa-miR-1185-1-3p, hsa-miR-5186, hsa-miR-4268, hsa-miR-2355-5p, hsa-miR-219b-5p, hsa-miR-8081, hsa-miR-6871-3p, hsa-miR-551b-3p, hsa-miR-6790-3p, hsa-miR-3192-3p, hsa-miR-3605-5p, hsa-miR-3910, hsa-miR-6731-5p, hsa-miR-4802-5p, hsa-miR-615-5p, hsa-miR-4773,
hsa-miR-4697-5p, hsa-miR-758-5p, hsa-miR-383-3p, hsa-miR-15a-5p, hsa-miR-4251, hsa-miR-4652-5p, hsa-miR-128-3p, hsa-miR-548ax, hsa-miR-5003-3p, hsa-miR-302e, hsa-miR-509-3-5p, hsa-miR-3927-5p, hsa-miR-617, hsa-miR-525-5p, hsa-miR-3135b, hsa-miR-1272, hsa-miR-4701-5p, hsa-miR-1251-3p, hsa-miR-4668-3p, hsa-miR-4740-3p, hsa-miR-7111-5p, hsa-miR-4271, hsa-miR-6078, hsa-miR-877-3p, hsa-miR-6084,
hsa-miR-510-5p, hsa-miR-30c-1-3p, hsa-miR-3144-3p, hsa-miR-494-3p, hsa-miR-1247-3p, hsa-miR-6744-3p, hsa-miR-3928-3p, hsa-miR-3613-3p, hsa-miR-4779, hsa-miR-629-5p, hsa-miR-1231, hsa-miR-548z, hsa-miR-5092, hsa-miR-5047, hsa-miR-2117, hsa-miR-4666a-3p, hsa-miR-4428, hsa-miR-4686, hsa-miR-519a-3p, hsa-miR-518e-5p, hsa-miR-4644, hsa-miR-135a-3p, hsa-miR-203a-5p, hsa-miR-520c-5p, hsa-miR-148b-3p,
hsa-miR-532-5p, hsa-miR-4272, hsa-miR-4303, hsa-miR-6754-5p, hsa-miR-374c-3p, hsa-miR-5579-3p, hsa-miR-6895-3p, hsa-miR-365a-5p, hsa-miR-5089-5p, hsa-miR-193b-3p, hsa-miR-5688, hsa-miR-6875-3p, hsa-miR-590-5p, hsa-miR-744-5p, hsa-miR-4511, hsa-miR-3671, hsa-miR-3907, hsa-miR-134-5p, hsa-miR-1294, hsa-miR-338-5p, hsa-miR-208a-3p, hsa-miR-6511a-3p, hsa-miR-3191-5p, hsa-miR-4643, hsa-miR-137-3p,
hsa-miR-3187-3p, hsa-miR-642a-3p, hsa-miR-181b-5p, hsa-miR-5571-5p, hsa-miR-4691-3p, hsa-miR-4286, hsa-miR-376a-5p, hsa-miR-6841-5p, hsa-miR-2115-5p, hsa-miR-342-3p, hsa-miR-892c-5p, hsa-miR-548ba, hsa-miR-99a-3p, hsa-miR-4439, hsa-miR-28-3p, hsa-miR-6795-5p, hsa-miR-7108-5p, hsa-miR-4786-5p, hsa-miR-5690, hsa-miR-548c-5p, hsa-miR-210-3p, hsa-miR-1207-5p, hsa-miR-4682, hsa-miR-6759-3p, hsa-miR-141-3p,
hsa-miR-301a-3p, hsa-miR-7706, hsa-miR-6735-5p, hsa-miR-335-5p, hsa-miR-208b-5p, hsa-miR-2110, hsa-miR-548ao-5p, hsa-miR-7106-3p, hsa-miR-3127-5p, hsa-miR-6846-3p, hsa-miR-4305, hsa-miR-4712-5p, hsa-miR-3189-5p, hsa-miR-4750-3p, hsa-miR-3943, hsa-miR-4727-3p, hsa-miR-3130-5p, hsa-miR-217-5p, hsa-miR-1266-5p, hsa-miR-6792-5p, hsa-miR-3155b, hsa-miR-4531, hsa-miR-548q, hsa-miR-4680-5p, hsa-miR-3685,
hsa-miR-520e-3p, hsa-miR-6071, hsa-miR-558, hsa-miR-144-5p, hsa-miR-8055, hsa-miR-4687-3p, hsa-miR-6511a-5p, hsa-miR-4537, hsa-miR-6131, hsa-miR-6516-5p, hsa-miR-4743-3p, hsa-miR-3691-3p, hsa-miR-3122, hsa-miR-1297, hsa-miR-2113, hsa-miR-8084, hsa-miR-133b, hsa-miR-890, hsa-miR-6748-5p, hsa-miR-335-3p, hsa-miR-570-3p, hsa-miR-29c-3p, hsa-miR-652-5p, hsa-miR-4795-5p, hsa-miR-4714-3p,
hsa-miR-5000-3p, hsa-miR-7703, hsa-miR-153-5p, hsa-miR-221-5p, hsa-miR-5696, hsa-miR-6731-3p, hsa-miR-378a-3p, hsa-miR-1322, hsa-miR-4760-5p, hsa-miR-4457, hsa-miR-1193, hsa-miR-766-5p, hsa-miR-590-3p, hsa-miR-4265, hsa-miR-125a-3p, hsa-miR-520g-5p, hsa-miR-548d-5p, hsa-miR-6772-3p, hsa-miR-219a-2-3p, hsa-miR-1276, hsa-miR-6835-3p, hsa-miR-6883-5p, hsa-miR-523-5p, hsa-miR-3065-3p, hsa-miR-202-5p,
hsa-miR-6893-5p, hsa-miR-6744-5p, hsa-miR-326, hsa-miR-4645-3p, hsa-miR-4324, hsa-miR-6772-5p, hsa-miR-6871-5p, hsa-miR-6825-5p, hsa-miR-4306, hsa-miR-593-5p, hsa-miR-7155-5p, hsa-miR-151a-5p, hsa-miR-7153-3p, hsa-miR-4731-5p, hsa-miR-1305, hsa-miR-27b-5p, hsa-miR-3116, hsa-miR-4672, hsa-miR-6732-3p, hsa-miR-6165, hsa-miR-31-3p, hsa-miR-6870-3p, hsa-miR-5193, hsa-miR-6726-5p, hsa-miR-4781-5p,
hsa-miR-5590-3p, hsa-miR-1288-5p, hsa-miR-4772-3p, hsa-miR-7-2-3p, hsa-miR-147a, hsa-miR-3173-3p, hsa-miR-485-3p, hsa-miR-3660, hsa-miR-630, hsa-miR-3199, hsa-miR-3183, hsa-miR-211-5p, hsa-miR-4804-3p, hsa-miR-8066, hsa-miR-3127-3p, hsa-miR-4708-5p, hsa-miR-6835-5p, hsa-miR-5693, hsa-miR-6812-3p, hsa-miR-25-5p, hsa-miR-1257, hsa-miR-6821-3p, hsa-miR-1289, hsa-miR-6819-3p, hsa-miR-3126-5p,
hsa-miR-140-3p, hsa-miR-4513, hsa-miR-1275, hsa-miR-3175, hsa-miR-6740-5p, hsa-miR-6753-3p, hsa-miR-6833-5p, hsa-miR-3617-3p, hsa-miR-221-3p, hsa-miR-493-5p, hsa-miR-5196-5p, hsa-miR-4753-3p, hsa-miR-511-5p, hsa-miR-3689d, hsa-miR-302b-3p, hsa-miR-4266, hsa-miR-8063, hsa-miR-6829-5p, hsa-miR-1255b-5p, hsa-miR-6090, hsa-miR-4790-3p, hsa-miR-5007-3p, hsa-miR-3200-3p, hsa-miR-6836-5p, hsa-miR-1252-3p,
hsa-miR-6861-3p, hsa-miR-3606-3p, hsa-miR-324-3p, hsa-miR-541-3p, hsa-miR-130a-5p, hsa-miR-376c-3p, hsa-miR-4778-5p, hsa-miR-3190-3p, hsa-miR-7851-3p, hsa-miR-3202, hsa-miR-4758-5p, hsa-miR-6504-5p, hsa-miR-551a, hsa-miR-193a-5p, hsa-miR-6766-5p, hsa-miR-564, hsa-miR-6855-5p, hsa-miR-450b-3p, hsa-miR-4642, hsa-miR-548ag, hsa-miR-6787-3p, hsa-miR-3153, hsa-miR-4717-5p, hsa-miR-7107-5p, hsa-miR-34b-3p,
hsa-miR-4731-3p, hsa-miR-1469, hsa-miR-1-3p, hsa-miR-4715-5p, hsa-miR-27a-5p, hsa-miR-892a, hsa-miR-1321, hsa-miR-519b-5p, hsa-miR-16-1-3p, hsa-miR-6872-3p, hsa-miR-3529-3p, hsa-miR-8078, hsa-miR-125a-5p, hsa-miR-23a-3p, hsa-miR-130b-5p, hsa-miR-4697-3p, hsa-miR-5585-3p, hsa-miR-4650-5p, hsa-miR-1243, hsa-miR-4704-3p, hsa-miR-1915-5p, hsa-miR-4769-3p, hsa-miR-3680-5p, hsa-miR-3648, hsa-miR-362-3p,
hsa-miR-329-5p, hsa-miR-6516-3p, hsa-miR-6739-3p, hsa-miR-4476, hsa-miR-6762-3p, hsa-miR-185-5p, hsa-miR-7973, hsa-miR-1234-3p, hsa-miR-3173-5p, hsa-miR-6865-5p, hsa-miR-149-3p, hsa-miR-508-5p, hsa-miR-648, hsa-miR-371b-5p, hsa-miR-505-3p, hsa-miR-3665, hsa-miR-4685-5p, hsa-miR-1233-5p, hsa-miR-599, hsa-miR-6791-3p, hsa-miR-609, hsa-miR-6814-5p, hsa-miR-99a-5p, hsa-miR-369-3p, hsa-miR-3658,
hsa-miR-4326, hsa-miR-185-3p, hsa-miR-17-5p, hsa-miR-3940-5p, hsa-miR-6892-5p, hsa-miR-95-5p, hsa-miR-6769a-3p, hsa-miR-6812-5p, hsa-miR-6858-3p, hsa-let-7b-5p, hsa-miR-573, hsa-miR-4283, hsa-miR-29a-5p, hsa-miR-6833-3p, hsa-miR-6743-5p, hsa-miR-1281, hsa-miR-1911-3p, hsa-miR-1229-3p, hsa-miR-4649-3p, hsa-miR-6086, hsa-miR-6777-3p, hsa-miR-889-5p, hsa-miR-320b, hsa-miR-516a-3p, hsa-miR-4517,
hsa-miR-3074-3p, hsa-miR-4690-5p, hsa-miR-6735-3p, hsa-let-7d-5p, hsa-miR-6737-5p, hsa-miR-199b-3p, hsa-miR-33a-5p, hsa-miR-4674, hsa-miR-4273, hsa-miR-4701-3p, hsa-miR-3162-5p, hsa-miR-4506, hsa-miR-488-3p, hsa-miR-122b-3p, hsa-miR-4706, hsa-miR-455-5p, hsa-miR-4323, hsa-miR-6821-5p, hsa-let-7f-5p, hsa-miR-3619-3p, hsa-miR-1323, hsa-miR-329-3p, hsa-miR-3154, hsa-miR-154-5p, hsa-miR-655-3p,
hsa-miR-5196-3p, hsa-miR-27b-3p, hsa-miR-4657, hsa-miR-638, hsa-miR-874-5p, hsa-miR-1262, hsa-miR-4270, hsa-miR-513a-5p, hsa-miR-4670-3p, hsa-miR-5689, hsa-miR-548v, hsa-miR-6880-5p, hsa-miR-4696, hsa-miR-642b-3p, hsa-miR-6776-3p, hsa-miR-4320, hsa-miR-3142, hsa-miR-3145-3p, hsa-miR-1286, hsa-miR-4662a-5p, hsa-miR-1306-5p, hsa-miR-608, hsa-miR-4744, hsa-miR-4685-3p, hsa-miR-562,
hsa-miR-363-3p, hsa-miR-4491, hsa-miR-548p, hsa-miR-518c-3p, hsa-miR-650, hsa-miR-509-5p, hsa-miR-4460, hsa-miR-6757-5p, hsa-miR-5691, hsa-miR-943, hsa-miR-106a-5p, hsa-miR-944, hsa-miR-3680-3p, hsa-miR-519e-3p, hsa-miR-6842-5p, hsa-miR-98-5p, hsa-miR-488-5p, hsa-miR-4423-3p, hsa-miR-6499-3p, hsa-miR-6079, hsa-miR-30a-3p, hsa-miR-7106-5p, hsa-miR-1304-5p, hsa-miR-5589-3p, hsa-miR-6864-3p,
hsa-miR-218-1-3p, hsa-miR-520b-3p, hsa-miR-7153-5p, hsa-miR-4796-5p, hsa-miR-6771-5p, hsa-miR-624-3p, hsa-miR-2861, hsa-miR-4258, hsa-miR-8073, hsa-miR-8070, hsa-miR-4446-5p, hsa-miR-1224-3p, hsa-miR-6838-5p, hsa-miR-4694-5p, hsa-miR-212-5p, hsa-miR-5591-5p, hsa-miR-6822-5p, hsa-miR-2467-3p, hsa-miR-6895-5p, hsa-miR-372-3p, hsa-miR-6774-5p, hsa-miR-378a-5p, hsa-miR-224-5p, hsa-miR-670-3p, hsa-miR-6783-3p,
hsa-miR-361-3p, hsa-miR-6809-5p, hsa-miR-4480, hsa-miR-6129, hsa-miR-6786-3p, hsa-miR-7159-5p, hsa-miR-451b, hsa-miR-3152-3p, hsa-miR-639, hsa-miR-6830-3p, hsa-miR-20a-5p, hsa-miR-646, hsa-miR-625-5p, hsa-miR-6515-3p, hsa-miR-330-5p, hsa-miR-1298-3p, hsa-miR-299-5p, hsa-miR-106b-5p, hsa-miR-542-5p, hsa-miR-7-5p, hsa-miR-466, hsa-miR-6747-5p, hsa-miR-34c-5p, hsa-miR-7107-3p, hsa-miR-3934-5p,
hsa-miR-6747-3p, hsa-miR-548ap-3p, hsa-miR-762, hsa-miR-92a-1-5p, hsa-miR-7161-3p, hsa-miR-6826-5p, hsa-miR-4733-5p, hsa-miR-4756-5p, hsa-miR-410-3p, hsa-miR-513c-5p, hsa-miR-596, hsa-miR-6845-5p, hsa-miR-6856-5p, hsa-miR-1284, hsa-miR-511-3p, hsa-miR-17-3p, hsa-miR-6783-5p, hsa-miR-4694-3p, hsa-miR-448, hsa-miR-6797-5p, hsa-miR-3185, hsa-miR-4465, hsa-miR-548ad-5p, hsa-miR-4255, hsa-miR-4423-5p,
hsa-miR-378e, hsa-miR-4443, hsa-miR-6499-5p, hsa-miR-548ad-3p, hsa-miR-653-3p, hsa-miR-4638-3p, hsa-miR-5701, hsa-miR-6868-3p, hsa-miR-4735-3p, hsa-miR-4718, hsa-miR-6738-3p, hsa-miR-101-3p, hsa-miR-6786-5p, hsa-miR-1270, hsa-miR-4485-5p, hsa-miR-516a-5p, hsa-miR-548o-3p, hsa-miR-522-5p, hsa-miR-1233-3p, hsa-miR-8071, hsa-miR-1292-5p, hsa-miR-524-5p, hsa-miR-6755-5p, hsa-miR-5681a, hsa-miR-572,
hsa-miR-6875-5p, hsa-miR-500a-3p, hsa-miR-1343-5p, hsa-miR-298, hsa-miR-4999-5p, hsa-miR-4723-5p, hsa-miR-6811-5p, hsa-miR-5590-5p, hsa-miR-4516, hsa-miR-424-3p, hsa-miR-6811-3p, hsa-miR-2115-3p, hsa-miR-548b-5p, hsa-miR-548s, hsa-miR-4738-5p, hsa-miR-6716-5p, hsa-miR-1908-5p, hsa-miR-425-3p, hsa-miR-4470, hsa-miR-6881-3p, hsa-miR-620, hsa-miR-6768-3p, hsa-miR-586, hsa-miR-515-5p, hsa-miR-4487,
hsa-miR-520f-3p, hsa-miR-1267, hsa-miR-8056, hsa-miR-4720-5p, hsa-miR-670-5p, hsa-miR-506-5p, hsa-miR-6874-5p, hsa-let-7c-5p, hsa-miR-1909-5p, hsa-miR-8076, hsa-miR-5194, hsa-miR-211-3p, hsa-miR-6513-5p, hsa-miR-6769b-5p, hsa-miR-6799-5p, hsa-miR-517-5p, hsa-miR-3165, hsa-miR-571, hsa-miR-361-5p, hsa-miR-1539, hsa-miR-627-5p, hsa-miR-4799-5p, hsa-miR-548ai, hsa-miR-6791-5p, hsa-miR-6776-5p,
hsa-miR-1304-3p, hsa-miR-3616-5p, hsa-miR-4281, hsa-miR-4311, hsa-miR-1273h-5p, hsa-miR-4289, hsa-miR-7702, hsa-miR-605-5p, hsa-miR-4695-3p, hsa-miR-6130, hsa-miR-6794-5p, hsa-miR-4475, hsa-miR-548av-5p, hsa-miR-4766-5p, hsa-miR-3622a-5p, hsa-miR-612, hsa-miR-711, hsa-miR-4524b-5p, hsa-miR-577, hsa-miR-3119, hsa-miR-3619-5p, hsa-miR-527, hsa-miR-432-3p, hsa-miR-6749-5p, hsa-miR-6828-3p,
hsa-miR-6736-3p, hsa-miR-575, hsa-miR-6754-3p, hsa-miR-6746-5p, hsa-miR-4482-5p, hsa-miR-6802-3p, hsa-miR-6839-3p, hsa-miR-874-3p, hsa-miR-3915, hsa-miR-4633-3p, hsa-miR-6827-5p, hsa-miR-4448, hsa-miR-4736, hsa-miR-4796-3p, hsa-miR-6799-3p, hsa-miR-496, hsa-miR-4768-3p, hsa-miR-513a-3p, hsa-miR-6818-5p, hsa-miR-455-3p, hsa-miR-4684-5p, hsa-miR-195-3p, hsa-miR-6879-5p, hsa-miR-190b-5p, hsa-miR-3164,
hsa-miR-6502-5p, hsa-miR-2053, hsa-miR-5572, hsa-miR-548b-3p, hsa-miR-4753-5p, hsa-miR-133a-3p, hsa-miR-5588-5p, hsa-miR-1278, hsa-miR-6798-5p, hsa-miR-506-3p, hsa-miR-939-5p, hsa-miR-4746-3p, hsa-miR-33b-5p, hsa-miR-4297, hsa-miR-3152-5p, hsa-miR-520g-3p, hsa-miR-876-3p, hsa-miR-6893-3p, hsa-miR-4446-3p, hsa-miR-4429, hsa-miR-376a-3p, hsa-miR-1324, hsa-miR-5707, hsa-miR-4689, hsa-miR-9-3p,
hsa-miR-3121-5p, hsa-miR-4290, hsa-miR-567, hsa-miR-1296-3p, hsa-miR-338-3p, hsa-miR-3713, hsa-miR-1245b-5p, hsa-miR-5187-5p, hsa-miR-1825, hsa-miR-4699-3p, hsa-miR-4715-3p, hsa-miR-127-3p, hsa-miR-4695-5p, hsa-miR-4725-3p, hsa-miR-5093, hsa-miR-576-3p, hsa-miR-4321, hsa-miR-6878-5p, hsa-miR-3194-5p, hsa-miR-627-3p, hsa-miR-6879-3p, hsa-miR-607, hsa-miR-2054, hsa-miR-4724-5p, hsa-miR-576-5p
